# MHC protein binding (GO:0042287)

Organism: Homo sapiens
Source: miEAA, GO Annotations indirect mature

microRNAs (49):
hsa-miR-335-5p, hsa-miR-5693, hsa-miR-6788-5p, hsa-miR-377-5p, hsa-miR-4755-5p, hsa-miR-5087, hsa-miR-383-3p, hsa-miR-30b-3p, hsa-miR-30c-2-3p, hsa-miR-3689c, hsa-miR-6883-5p, hsa-miR-4537, hsa-miR-887-5p, hsa-miR-6785-5p, hsa-miR-4746-3p, hsa-miR-202-5p, hsa-miR-204-5p, hsa-miR-149-3p, hsa-miR-3685, hsa-miR-1273h-5p, hsa-miR-4464, hsa-miR-6086, hsa-miR-3614-5p, hsa-miR-4748, hsa-miR-3689a-3p,
hsa-miR-7106-5p, hsa-miR-30c-1-3p, hsa-miR-6779-5p, hsa-miR-337-3p, hsa-miR-26b-5p, hsa-miR-6809-3p, hsa-miR-24-3p, hsa-miR-6780a-5p, hsa-miR-4446-5p, hsa-miR-384, hsa-miR-6832-3p, hsa-miR-4728-5p, hsa-miR-4284, hsa-miR-4777-3p, hsa-miR-623, hsa-miR-7977, hsa-miR-8068, hsa-miR-6833-3p, hsa-miR-6799-5p, hsa-miR-211-5p, hsa-miR-6499-3p, hsa-miR-3689b-3p, hsa-miR-5006-3p, hsa-miR-4768-5p
